PMC10454149__F1
Homo sapiens, Harmonizome dataset PFOCR Pathway Figure Associations 2024

MiRNA-146a—A Key Player in Immunity and Diseases (Pathway Figure Optical Character Recognition, )

Study: PMC10454149
Link: https://pfocr.wikipathways.org/figures/PMC10454149__F1.html
Set type: pathway
Association: protein-pathway associations extracted from figures in published literature
Measurement: association by literature curation

Genes (7):
- TLR1 (toll like receptor 1)
- CD14 (CD14 molecule)
- TLR5 (toll like receptor 5)
- IRAK2 (interleukin 1 receptor associated kinase 2)
- MYD88 (MYD88 innate immune signal transduction adaptor)
- TRAF6 (TNF receptor associated factor 6)
- TLR2 (toll like receptor 2)
